# cellular response to osmotic stress

Organism: Aspergillus nidulans FGSC A4
Source: Gene Ontology annotations
Aspect: biological process
Evidence codes: IEA electronic annotation; IEP expression pattern; IMP mutant phenotype

Any process that results in a change in state or activity of a cell (in terms of movement, secretion, enzyme production, gene expression, etc.) as a result of a stimulus indicating an increase or decrease in the concentration of solutes outside the organism or cell.

Genes annotated directly (22):
- aldA: acts upstream of or within, IEP PMID:17258477
- AN0641: acts upstream of or within, IEP PMID:17258477
- AN0656: acts upstream of or within, IEP PMID:17258477
- AN2204: acts upstream of or within, IEP PMID:17258477
- AN2882: acts upstream of or within, IEP PMID:17258477
- AN4029: acts upstream of or within, IEP PMID:17258477
- AN6010: acts upstream of or within, IEP PMID:17258477
- AN7484: acts upstream of or within, IEP PMID:17258477
- AN7799: acts upstream of or within, IEP PMID:17258477
- AN8690: acts upstream of or within, IEP PMID:17258477
- ANIA_05666 (mitogen-activated serine/threonine-protein kinase mpkA): acts upstream of or within, IMP PMID:10220889
- csmA: acts upstream of or within, IEP PMID:12379226; IMP PMID:12379226
- enoA: acts upstream of or within, IEP PMID:17258477
- gpdA (glyceraldehyde 3-phosphate dehydrogenase GpdA): acts upstream of or within, IEP PMID:17258477
- hsp60 (chaperone ATPase hsp60): acts upstream of or within, IEP PMID:17258477
- hsp70 (molecular chaperone Hsp70): acts upstream of or within, IEP PMID:17258477
- ipp1 (inorganic diphosphatase IPP1): acts upstream of or within, IEP PMID:17258477
- kexB (kexin KEX2): acts upstream of or within, IMP PMID:19129662
- nikA: acts upstream of or within, IMP PMID:19584543
- prxA: acts upstream of or within, IEP PMID:17258477
- srrA: acts upstream of or within, IMP PMID:17420584; IMP PMID:17630329
- sskA (protein sskA): acts upstream of or within, IMP PMID:17420584; IMP PMID:19584543

Genes annotated directly: involved in, IEA (5):
ste20, adaB, cdcA, ANIA_00134, pbsA

Further genes annotated to more specific terms (11):
- ace1 (protein sltA)
- ANIA_01545 (protein phosphatase 2A regulatory subunit CDC55)
- ANIA_07041 (protein msbA)
- atp9
- gldB (D-arabinose 1-dehydrogenase (NAD(P)(+)) gldB)
- mpkC (mitogen-activated protein kinase mpkC)
- sakA (mitogen-activated protein kinase hogA)
- sho1 (osmosensor SHO1)
- sskB (putative MAP kinase kinase kinase SskB)
- tcsB (putative sensor histidine kinase/response regulator TcsB/Sln1)
- ypdA (protein ypdA)

Identifier: GO:0071470
Synonyms: cellular osmotic response; cellular osmotic stress response
Parent terms: is a response to osmotic stress; is a cellular response to chemical stress; is a cellular response to abiotic stimulus
Child terms with annotated genes: osmosensory signaling pathway (10); cellular response to salt stress (4); cellular hyperosmotic response (9)
